Organism: Drosophila melanogaster
Source: FlyBase phenotype annotations (phenotypic class, or the anatomical structure affected)

Genes whose perturbation gives this phenotype (5):
- hth (homothorax): hth<P1-K1-8> (embryonic stage) PMID:9463350; hth<64-1> (embryonic stage) PMID:9463350; hth<4-4> (embryonic stage) PMID:9463350; 5 more
- insc (inscuteable): insc<Δ13> (embryonic stage) PMID:9347916
- abd-A (abdominal A): abd-A<K622> (embryonic stage) PMID:9463350
- exd (extradenticle): exd<1> (embryonic stage) PMID:9463350
- ttk (tramtrack): ttk<1e11> PMID:9875855

Phenotype: larval abdominal 5 lch5 neuron
Any larval abdominal lch5 neuron (FBbt:00002019) that has its soma located in some larval abdominal segment 5 (FBbt:00001752).
Identifier: FBbt:00002382
Parent terms: is a larval abdominal 5 neuron; is a larval abdominal lch5 neuron
